# RP11-20G6.3

Organism: Homo sapiens
Source: miEAA, NPInter mature

microRNAs (4):
hsa-miR-106a-3p hsa-miR-134-5p hsa-miR-149-3p hsa-miR-3118
